Organism: Homo sapiens
Source: Human Protein Atlas

Genes (626):
EID2, ZNF12, BAZ2A, ZBTB4, HDAC9, ELF3, HES3, CDYL, TCF7, PBX1, MAF, NELFE, FOXN3, ERF, HEXIM2, DMAP1, NFE2L1, SLTM, ZNF175, CHD8, AHR, SUDS3, HEY1, NAB1, EZH1,
KLHL31, SRSF6, BACH2, GATAD2A, VSX2, AJUBA, POU4F2, IRF2BP1, NFKB2, CIRBP, FOXP3, DACH1, NFKBIZ, SIN3B, BHLHA15, ZNF24, CNOT8, ZNF746, ZNF268, KAT6B, BEND3, NR1D1, DPF3, ZNF300, KLF12,
MED13L, TCF7L2, ZNF219, IRF2, DNMT3A, FOXD3, RIPPLY3, ZNF423, MXI1, DLX1, CIC, ZNF639, SKOR1, ZC3H8, GLIS3, MYBBP1A, MBD3L1, YLPM1, NR2C2, L3MBTL1, TLE5, BCORL1, GON4L, ZBED2, RIPPLY1,
CENPU, IRF8, HSF4, GRB7, ZBTB42, MAPK1, ELK4, ZBTB14, DAXX, EID1, MAFB, TCF7L1, ZC3H12A, PCGF2, ZNF281, ZNF202, CUX1, NFIL3, TFEC, DNMT1, SAP130, ZNF91, TRIM22, CRY2, DACH2,
TBX19, ARID5A, SETDB1, CBX7, HDAC7, KMT5A, DEPDC1, BCLAF1, ATF7IP2, RCOR1, SCML4, SFSWAP, MBD3L4, ZNF658, MIER1, BRMS1, E2F6, CITED2, SAMD4A, SUV39H1, MLXIPL, RIOX1, NR0B2, ETV7, PPHLN1,
ZFHX3, TENM1, ALX1, ID2, FOXK1, SAMD4B, MEOX1, POU3F1, PUF60, TLE2, NR2E3, KDM2B, PHF21A, RBM14, ZNF608, MED12, ZKSCAN3, SAP30BP, HES1, ZNF318, ZNF652, ASCL3, TSC22D4, NCOR2, TLE3,
FIZ1, YY1, FOXA1, PRDM12, DNMT3B, TGIF1, SLIRP, PRDM15, HINFP, RBBP4, HIRA, FEZF1, RBL1, HEYL, UHRF1, PHB2, HNF4A, ATXN1, IKZF1, SALL1, HES5, MAFK, NR2F6, ARHGAP35, SAP25,
DPRX, HNRNPDL, ZIC2, ZNF638, BIRC5, RCOR2, HSPA8, NR2C1, HBP1, ANP32A, BCL11B, E2F8, CC2D1A, RUNX1, ZNF396, HEY2, PTBP1, SUZ12, HIC2, ZNF217, FOXS1, LSM14A, RGS12, NELFA, NCOA5,
CCND1, HDAC4, KDM5C, ATXN1L, E2F7, FASLG, ZBTB7B, BACH1, ZBTB18, BAHD1, MYPOP, CREM, ZHX1, BEND5, AEBP1, FMR1, MECP2, CREB3, BRMS1L, SIRT7, ASXL1, CBFA2T2, CIRSR, TRIM27, CCNC,
LRRFIP1, HOPX, SBNO2, ZHX3, PHF19, ZNF366, NKAP, AEBP2, ZNF703, NR0B1, PRDM16, EID2B, ETV3, MYT1L, GLIS2, CCDC85B, LIMD1, GFI1B, SUV39H2, TMF1, SNAI2, PSPC1, IER5, SPEN, ZNF224,
ZNF263, EFCAB6, TCP10L, RELB, AKIRIN2, CBFA2T3, ASXL2, NOC2L, NANOG, TBX21, LCOR, PHF1, TRA2B, BEND6, KMT5C, REST, MNT, MNDA, SUPT5H, HIF3A, PA2G4, EZH2, HSF5, KLF17, DR1,
HDAC1, CBX8, ZMYND11, NKX2-1, CBX2, GATAD2B, CREBRF, ZBTB32, KLF8, DMBX1, CNOT9, FSBP, MSX2, MIER3, FOXP1, GPS2, MAX, HES6, ZFPM1, SFPQ, NANOS1, WWC3, ZBTB38, MLX, ZNF140,
NONO, KCNIP3, YBX3, ZNF503, NKX6-2, TSC22D1, RUNX1T1, PCGF1, E4F1, CELF2, RC3H2, ZGPAT, RBAK, ZNF521, PAX6, HES2, NAB2, ZBTB33, PAX4, YY2, PPP1R8, ITGB3BP, HDAC3, CDCA7L, SCML1,
SNAI3, RYBP, PIAS4, EWSR1, NOCT, ZNF540, ZBTB7A, NKRF, EED, TCF25, BANP, SAP30, DDIT3, MXD3, RREB1, ZNF541, ZNF350, NFATC1, HDAC5, RBMX, CCAR2, BCOR, LOXL2, ATF3, ZNF397,
HES4, MBD3L3, ZNF496, PRMT6, NUPR2, HNRNPUL1, MAF1, SIX3, EID3, ZBTB35, TBX3, LIN54, ETV6, APBB1, HHEX, ZBTB16, UXT, ZNF148, CNOT7, ZNF488, ZNF418, SCMH1, ZFP90, NR1D2, FOXP2,
KIF7, ZIK1, ID1, MAGEL2, LMCD1, SCML2, SOX13, BCL11A, ZNF141, CBX4, FOXC1, ZNF275, KCTD1, ZNF256, SAP30L, HMX1, DNAJC3, FERD3L, TENM2, FOXK2, FOXR1, HEXIM1, GLI2, SOX6, ZNF274,
ZNF431, NFX1, ST18, ZHX2, KLF13, CRY1, ENO1, TCEAL7, MXD4, WWC2, NKX3-2, AGO2, MGA, ZNF174, NKX6-1, NACC2, DHX36, KDM5B, URI1, HDAC8, ZNF138, SPINDOC, CIPC, SIX1, BATF3,
TRIM33, ID4, RB1, APEX1, CPEB3, NELFB, JPH2, TRIM24, ZNF438, CBX3, RBPJ, TARDBP, INSM1, SUPT4H1, HNRNPK, YAP1, TSHZ2, HDAC11, CXXC5, BHLHE40, WTIP, CBX6, AGO1, RBBP7, ESX1,
FEZF2, SAFB, SCRT1, IKZF5, RERE, CNOT1, PATZ1, CPNE1, FOXP4, KMT5B, SP1, ATF7IP, BCL6, SF1, MED13, IRX3, YBX1, SRY, TCERG1, GLI3, SATB1, MSC, CHCHD3, MEN1, TBL1XR1,
EIF4G2, BHLHE41, SCAI, MTA1, PRDM5, SRSF9, BHLHE22, SMYD1, MPHOSPH8, IFI16, CTBP1, CCAR1, DRAP1, HELT, SOX30, PRDM6, NCOR1, MIER2, NR2F1, NACC1, TSHZ3, HNRNPU, ZNF589, KAT6A, SIN3A,
SATB2, IKZF4, ZFPM2, RAD21, ZNF93, ZNF649, NSD1, MED12L, PTBP3, RNF2, PCGF3, KLF11, TSHZ1, PCGF6, HDAC2, SFMBT1, NR2E1, ZFHX4, ELK3, ASXL3, CNOT2, UNK, IRF1, BATF, KLF10,
PRAME, JARID2, TPRX2, PHF12, ATF4, PROX1, SAMD11, GLIS1, U2AF2, PCGF5, ZFP57, NELFCD, ZNF253, CNOT3, HES7, SFMBT2, TRIM28, IRF2BP2, TLE1, PAIP2B, ZNF85, SAP18, MXD1, SRSF4, ZNF706,
DEDD, PPP1R13L, LRIF1, PELP1, TASOR, CTCF, KDM1A, ZBTB1, SOX14, TP53, RFX3, ZNF354C, C1D, TRPS1, MAFF, SKOR2, GZF1, RING1, ID3, HDGF, CTCFL, BMI1, TWIST2, ZNF382, ZEB1,
NGDN, ZNF136, KDM1B, CTBP2, CDK8, THAP5, CHMP1A, THAP11, PRMT5, HIC1, MAFG, SAFB2, TWIST1, ZNF653, GATA1, ZBED6, LARP1, PURB, PRDM1, ZEB2, JDP2, CIART, ZNF133, KLF3, WWC1,
ZNF606, RCOR3, EMSY, SRSF7, TRIM37, SMARCA4, HDAC6, IMPACT, KDM2A, TLE4, NKX3-1, ZNF282, TBX18, SOX15, TET1, LYAR, RRP8, NR1H4, RBL2, CPEB1, CNBP, MSX1, DUXA, ACTR6, ZGLP1,
SP3

Gene class: Repressor
